Organism: Homo sapiens
Source: Enrichr library Jensen DISEASES
Set type: genes associated with a disease
Resource: http://diseases.jensenlab.org/

Genes (12):
- CHN1 (chimerin 1)
- CHST3 (carbohydrate sulfotransferase 3)
- CTNND2 (catenin delta 2)
- EPB41L1 (erythrocyte membrane protein band 4.1 like 1)
- FAF2 (Fas associated factor family member 2)
- FPGT-TNNI3K (FPGT-TNNI3K readthrough)
- GABBR1 (gamma-aminobutyric acid type B receptor subunit 1)
- MUL1 (mitochondrial E3 ubiquitin protein ligase 1)
- MUSTN1 (musculoskeletal, embryonic nuclear protein 1)
- SASS6 (SAS-6 centriolar assembly protein)
- TFAP2A (transcription factor AP-2 alpha)
- THEM6 (thioesterase superfamily member 6)

Gene set: Enophthalmos
